ULK3 human kinase ARCHS4 coexpression
Homo sapiens, Enrichr library ARCHS4 Kinases Coexp

Set type: genes whose expression correlates most with the named gene across public RNA-seq samples
Resource: http://amp.pharm.mssm.edu/archs4

Genes (299):
MTA1, ARHGDIA, ACSS1, TATDN2, MLLT6, UBA7, ABHD17A, CARS2, TP53I13, MAPK8IP3, BTBD2, RPUSD1, POLRMT, KAT2A, UNC13D, WDR37, CIRBP, PTPA, STUB1, GIT1, NPDC1, RASAL3, SMARCD2, MXD4, REXO1,
MAN2A2, SHARPIN, LKAAEAR1, POLG, ZER1, MFNG, AGAP3, CPSF1, NPEPL1, DDX10P1, RELL2, KRT18P41, HERC2P2, GAB3, ETFA, NAPRT, ZMIZ2, ARHGEF1, KLRC4, SLC25A22, EME2, CLUH, ANAPC2, DNPEP, ASB13,
CYBA, INTS1, MAN2C1, PPP6R1, RNF220, C1orf21, TYK2, EWSR1, ZNF316, TLE5, CIZ1, ZC3H3, ENTPD6, RGL2, DGKQ, EML3, USP21, TNK2, VAV2, SGSM3, TUBGCP6, RHOT2, PLEKHM2, TMC6, NAPA,
TAF1C, RP11-369K16.1, MOGS, CIC, CENPT, RHPN1, TSPAN32, GLI4, DNM2, FBXO41, GAK, PPP1R12C, SCRIB, ZFP36L2, CHST13, TAOK2, PTGES2, NUCB1, NUMA1, VPS16, TMEM259, DEF6, CTDSP1, MACROH2A1, FASTK,
OGFR, CSK, SDF4, CAPN11, NHERF1, VPS51, AP5Z1, SH3GLB2, DENND4B, AC009963.3, KLC2, RAB11B, REPIN1, KIFC2, ATP13A1, LIMD2, HGS, DCAF15, ARRDC1, CEP170B, CABIN1, PCDHGA3, SLC39A3, MADD, P4HTM,
SIN3B, FZR1, CDIPT, LENG8, NOXA1, FAAH, FAAP100, COBL, SNRNP70, LRCH4, SPSB3, DPP7, EDC4, CAPN15, RUSF1, ESRRA, MAP3K11, TMEM183A, NELFB, SRRM2, MINK1, SF1, EZH1, PPP4C, ZC3HAV1,
TAB1, DGKZ, SF3A2, PKD1P1, CDC37, IDUA, PI4KA, CRTC1, PPP6R2, SUN2, IDH2, RAPGEFL1, TMEM129, TMEM63A, PCNX3, PILRB, GNB2, TPRN, TMEM94, NOP53, AKT1, PFKL, RAB1B, PEX6, PIGH,
LRRC14, ABCA2, ANO9, GSDMD, CCAR2, STXBP2, CCNL2, INPPL1, FAM53B, MICAL1, ATXN7L3, TRABD, TNFRSF14, KLHDC3, ULK1, RAVER1, PKD1, NDOR1, GHDC, HMG20B, GTPBP6, NEURL4, STRN4, TBC1D9B, ACADVL,
UPF1, TEPSIN, RALGDS, NR1H2, RP11-1094M14.8, FBXW5, PPP1R9B, STK11, KCNAB2, PRCC, AP1G2, COMTD1, SYVN1, MCRIP2, LMF2, ATXN2L, LTB4R2, SCAF1, TSC22D4, ZNF598, SCAMP2, RP11-46A10.6, RABL6, GRK2, MIGA2,
ACAP3, PRR14, U2AF2, NISCH, COQ8B, USP20, CDK5RAP3, CPTP, FPGS, CAMTA2, DUS1L, CLASRP, ARFGAP1, HIP1R, APH1A, RARA, WDR6, WASH2P, RBM42, KMT2B, ENGASE, MAP3K5, UBE2J2, SLC38A10, FLOT1,
DUS3L, SBF1, OVCA2, TELO2, FAM193B, GIGYF1, HSF1, SRSF9, USP19, SRRT, ZNF692, TPCN1, SH2B1, ARHGAP4, GSTK1, TRMT2A, PKN1, CXXC1, MICALL2, NCAPH2, RALY, MAF1, MARK2, SGSM2, INO80E,
GGT7, DENND1C, USF2, CORO1B, WASH6P, GDI1, CLCN7, MEN1, FBRSL1, AP1B1, NDUFV1, AKAP8L, ARF5, IRF2BP1, INTS11, ATP2A3, GAPDHP39, MAZ, ZBTB7B, ZNF768, MYO15B, RNF40, MIB2, D2HGDH
